Cell type: Club cell (Clara cell), Lung
Species: Homo sapiens
Database: CellMarker 2.0
Cell Ontology: CL:0000158
Papers: Single-Cell Transcriptomic Analysis of Human Lung Provides Insights into the Pathobiology of Pulmonary Fibrosis. American journal of respiratory and critical care medicine 2019 (PMID 30554520) | In Vitro and In Vivo Development of the Human Airway at Single-Cell Resolution. Developmental cell 2020 (PMID 32109386)
Tissue: Lung
Condition: normal

Marker genes (1):
- SCGB1A1 (secretoglobin family 1A member 1): experiment (PMID 32109386)
